Organism: Homo sapiens
Source: ChEA3 tissue library, brain
Content: genes co-expressed with the factor in samples of this tissue

Co-expressed genes (300):
GLUD1P4 OR10AH1P RPL23AP45 KRTAP19-5 RP11-40B20.1 OR4T1P SPANXN5 C16orf78 FOXL2 SLC16A11 RP11-328J14.2 COX6B1P5 TCHH MT1DP RP1-4G17.5 MYMK CH17-232I21.1 LONRF3 FGL1 HSD3BP3 ELOCP28 KRT31 GUCY2D NEU4 SOX17
FGFBP1 RIF1 OR51A10P RP11-251G23.2 RP1-128M12.3 CDA CHAD RP11-478B9.3 SLC25A15P3 CCDC92B RP11-443P15.2 SCEL RP11-697H9.5 EIF1P2 MTND1P19 FAM86MP RP11-65B7.2 VDAC1P1 ZNF287 OTOS IL31RA API5P2 ACTL10 HSD17B3 ZNF165
CCR7 TM4SF4 BATF3 CYCSP52 SLC25A3P2 FXYD4 RASA4DP RP11-434C1.4 GATA4 HLA-DMB RACGAP1 RP3-465N24.5 TRIM60P18 VN1R4 PHB1P9 FABP1 RP11-58C22.1 FGF10 TMEM139 TMEM115 MMAA KNOP1P5 TFR2 SAPCD2P3 ABI3
LYPD1 DPYS NKRF SNAPC5P1 CTC-232P5.4 CYP4F12 NDUFA5P3 OR4A44P PCDHGA11 SLC31A2 SLC30A1 USP13 PPP2R5E SHOX2 TAS2R18P RPSAP14 RP11-236P24.1 SOD1P3 CD8A TMEM54 OR14I1 MED14 LGR5 RP11-173G21.1 TTLL2
NR0B1 TBX3 LMO7DN PRB2 PIK3AP1 SUPT20H SOCS5 ARID5A CH17-264B6.4 SPANXN1 DUSP6 RP11-601I15.1 DNAJB1P1 ACSM5 SLC51B UPK3B ZNF653 SMOX LYRM2 CFB SCNN1D GAL3ST1 CCL25 DKK2 TNFRSF12A
USP2 SNRPCP16 RP1-146I3.1 TP53TG5 RPL23AP18 HSPB2-C11orf52 GRID1 ADH1C LY6G6E SAMD13 CCDC97 KLHL42 RAB11FIP1P1 RP11-126F18.2 RP11-586E1.1 RP11-262H14.5 MSTO1 PSG11 NDUFV1 GPAA1 HOXC12 HTR1F RAMP1 C1QC RP11-302K17.3
P2RY14 INHCAP IRX2-DT SLC3A2 GLMP SLC25A20 TRIM26BP RP11-311P8.2 RNASE6 BTBD16 RP11-599B13.6 CLEC14A FBP1 RP11-622O11.5 ALOX5AP PARP3 CCDC107 SLC7A5P2 RP11-106M3.2 DIAPH2 AKR1C4 SUPT5H RIBC1 MARCHF10 DENND2B
TELO2 TNFRSF6B RP11-351I24.3 CLIC4 CTD-2583A14.11 STH FOLH1B RP11-777B9.4 REG3A DGKQ MATN2 DUX4L37 CD2AP RP11-330C7.3 RP11-665C16.9 PMS2P10 RP11-686D22.7 DDAH1 PFN4 KRT13 MAP4K3 AC016577.1 ALPK3 RPL35P3 COX19
C6orf58 PIGY CH17-264B6.3 CLOCK UBE2A CTD-2014B16.2 SLCO2A1 RNASE1 PMS2P7 MKRN2 DPAGT1 SRPX2 SNTB1 CSTF1 EMC7 TRIM16L FAM50B LRRC32 EEF1A1P36 CASP16P RP11-104G3.7 GPT RP11-309L24.6 B3GNT9 BRINP3
KLK6 CTD-3030D20.1 RAMP2 FAM174A CCDC126 OFD1P17 HAP1 PMS2P6 PRRX1 SUPT7L GPX1 RP11-447L10.1 RNH1 FRMD6 PSMB10 PCDHGC4 ALDOB BAG2 DNAJB11 PSMB8 ADIRF WAPL SLC38A5 AC006014.8 APOBEC3H
KLF6 ACTG1P20 SSH3 HEPN1 NHERF2 FCGBP IFITM1 RBBP9 IRF4 ZNF496 NEURL2 RPL13AP23 COPE VEGFB RP11-313P13.4 SQSTM1 PAXIP1 RP5-937E21.8 AMPD3 RP11-475I24.1 ALDH4A1 PRRX2 HACD1 RPL23AP36 METTL26
RP11-307N16.6 LRRC37A15P RP6-218J18.2 PEDS1-UBE2V1 PPP1R15B GPX4 MINDY1 BEST1 LKAAEAR1 GIMAP1 MMEL1 TSC22D4 CYBA RPL9P30 ATF3 CCDC51 AC104451.2 MPDU1 DLK2 ADA DEPP1 EPHB3 ELOVL1 RP11-484D2.3 CST3

Transcription factor: GSC (goosecoid homeobox)
